FTIDC
Homo sapiens, Probes & Drugs

Targets (4):
- HRH1 (histamine receptor H1): biochemical pActivity 5.84
- TMEM97 (transmembrane protein 97): biochemical pActivity 5.09
- GRM1 (glutamate metabotropic receptor 1): allosteric modulator; biochemical pActivity 8.24; cellular pActivity 8.25
- GRM5 (glutamate metabotropic receptor 5): cellular pActivity 5.21
